Organism: Homo sapiens
Source: miEAA, miRWalk GO mature

microRNAs (14):
- hsa-let-7e-5p
- hsa-miR-7-5p
- hsa-miR-92a-3p
- hsa-miR-155-5p
- hsa-miR-186-5p
- hsa-let-7c-5p
- hsa-miR-16-5p
- hsa-miR-342-5p
- hsa-miR-138-5p
- hsa-miR-421
- hsa-miR-145-5p
- hsa-miR-21-5p
- hsa-miR-30a-5p
- hsa-miR-193a-3p

microRNA set: GO0051964 negative regulation of synapse assembly
